Organism: Homo sapiens
Source: Enrichr library lncHUB lncRNA Co-Expression
Set type: genes whose expression correlates most with the named gene across public RNA-seq samples
Resource: https://amp.pharm.mssm.edu/lnchub/

Genes (100):
TMOD1, CDS2, TSPYL4, TMIE, TSTD2, C18orf32, DZIP3, EID1, CDIP1, GABARAPL2, KBTBD3, SERINC1, LMBRD1, NDRG4, RNF180, ASTN1, CYB5D2, NDUFA5, NUDT6, ACYP2, OAZ2, PRKN, MAPRE3, WDR17, PNPLA8,
FAM229B, NKIRAS1, MAP1LC3B, TCEAL7, CDKL3, COA5, NDFIP1, ATP6V0E2, MOCS2, CD99L2, NRCAM, PPP1R3F, SERP2, DMRTC1B, REEP2, PFKM, BEX1, BEX2, MAPK8IP1, ZNF25, BEX4, ARL6, ANK2, BEX3, TRIM23,
CDC14B, C3orf18, GPRASP2, SBDS, ISCA1, MTFR1L, TMX4, TUB, HDHD2, SKP1, KIFAP3, PREPL, ZHX3, MORN4, SLC25A4, CCDC181, DNAJC18, GET1, CGRRF1, ZNF540, NAP1L5, NLRP1, STOML1, NYAP1, SNURF,
HABP4, ARHGEF9, TERF2IP, BBS2, ZDHHC15, JAZF1, DMRTC1, DKK3, TCEAL6, MAP6, TCEAL2, B4GAT1, SNRPN, ISCU, FBXO44, UBE2D4, IGIP, PPP2R2B, FAM171B, PINK1, PEX12, FBXL17, MAGI2, LYRM9, SAMD14

Gene set: DPH6-DT
